Organism: Rattus norvegicus
Source: miEAA, GO Annotations indirect mature

microRNAs (1):
rno-miR-27a-5p

microRNA set: positive regulation of phagocytosis, engulfment (GO:0060100)
